muscle cell of abdominal 7 ventral oblique muscle 3
Drosophila melanogaster, Alliance of Genome Resources curated wild-type expression

Any muscle cell (FBbt:00005074) that is part of some abdominal 7 ventral oblique muscle 3 (FBbt:00058732).

Identifier: FBbt:00000929
Synonyms: A7 VO3 cell
Parent terms: is a muscle cell of A1-7 ventral oblique muscle 3; is a abdominal 7 ventral oblique muscle cell; part of abdominal 7 ventral oblique muscle 3

Genes expressed here (1):
- Tl (Toll): (embryonic stage, in situ reporter) PMID:1505024
